Disease: autosomal dominant intellectual developmental disorder 52
Species: Rattus norvegicus
Database: Alliance of Genome Resources disease annotations
Description: An autosomal dominant intellectual developmental disorder that has material basis in heterozygous mutation in the ASH1L gene on chromosome 1q22.
Identifier: DOID:0080231
Synonyms: ASH1L-RELATED CONDITION; ASH1L-RELATED DISORDER; ASH1L-RELATED NEURODEVELOPMENTAL DISORDERS; autosomal dominant mental retardation 52; INTELLECTUAL DISABILITY, AUTOSOMAL DOMINANT 52; MRD52
Parent terms: is a autosomal dominant intellectual developmental disorder
Evidence codes: IEA electronic annotation

Associated genes (1):
- Ash1l (ASH1 like histone lysine methyltransferase): implicated via orthology, IEA based on ASH1L (Hsa)
